# 4-AMINOPHENOL

Organism: Homo sapiens
Source: DGIdb

Targets (8):
- SMAD3 (SMAD family member 3): DTC
- POLI (DNA polymerase iota): DTC
- POLK (DNA polymerase kappa): DTC
- GLS (glutaminase): DTC
- AR (androgen receptor): DTC
- HSD17B10 (hydroxysteroid 17-beta dehydrogenase 10): DTC
- VDR (vitamin D receptor): DTC
- NFE2L2 (NFE2 like bZIP transcription factor 2): DTC
